PGR (progesterone receptor)
Homo sapiens, ChEA3 tissue library, all tissues

Content: genes co-expressed with the factor in samples of this tissue

Co-expressed genes (300):
PRLR, SERPINA6, LURAP1L, ABCC11, TRPS1, TP53I3, MPP7, STC2, PCDHB8, PTGER3, KCNK2, KCTD3, PGCKA1, TTC39A, SLC9A2, WWC3, GRHL2, ST14, CANT1, ANXA9, AMZ1, MAP6D1, SCGB2A1, MED13L, PAK2,
GSTM3, BNIPL, SPINT1, FKBP4, CDH1, TSPAN13, ZBTB42, KRT19, ESRP2, GREB1, JUP, SOD3, PDZK1, TMPRSS13, NHERF1, XBP1, EPN3, ACOT4, EFHD1, REEP5, ELAPOR1, DSTN, SEMA3C, GSE1, CYP4Z2P,
NCAM2, ESR1, CNOT12, TMEM132A, CHGB, ABCA12, GPR107, HID1, HOXC10, TMBIM6, MYO5C, NUS1P2, RAB25, THSD4, MBTPS1, GCG, SCG5, HOXC13, IQANK1, SNX19, STARD13, TM4SF4, TMEM139, TTR, TENM3,
SLC30A8, SLC40A1, CPE, FAP, GATA3, SOX13, ERBB3, NPEPPS, ADCY6, CUEDC1, XG, MUC1, EMP2, FOXA1, PIP4K2C, ADAM15, XYLT2, RERG, BLTP2, CPAMD8, TFRC, IL6ST, MGP, C11orf52, EHF,
RXFP1, ERLIN2, CYB561, CA12, DEGS2, ELF5, CD46, CLDN1, PATJ, VPS26B, WFS1, AC108938.5, PPP4R4, ENPP3, MFSD6L, MMP26, CREB3L4, RP11-40A7.2, MYH11, DAG1, KRT8, AGR2, TDRD5, OSBP, CYSTM1,
ANKHD1-EIF4EBP3, PCSK2, SLC7A2, SSR4, ARFGEF1, RAB1B, GHR, DLG5, IARS2, ZNF664, CACNG4, ARL1, SOWAHA, CERS2, MCCC1, CLTC, VAV3, PXMP4, MCCC2, GPX3, QPCT, RFX6, NAA20, SSH3, SCGN,
PDCD4, MYORG, UCN3, KCNA5, CNN1, STT3A, CKMT1A, PKHD1L1, CPT1A, TGFB3, ARFGEF3, SLC24A3, HSPB1, TRPV6, MAN1A1, EIF4G1, PREX1, ZNF552, DVL3, C2CD4A, ARHGEF17, SPDEF, ARHGAP1, CALCOCO2, RAB11FIP1,
ECT2, SLC38A4, SMTN, TC2N, AP1M2, RIN2, UNC119B, SLC7A8, JPT2, PGM5, SMARCD2, GGT6, ARHGEF12, ZMYND11, TMED2, WWC1, DLG1, ARRDC1, HOXC11, CFC1, HFE, LRP11, DMRTC1B, NHSL3, KCNMA1,
PEMT, SEC16A, RABGAP1, FAM110C, MTCL2, IQCE, ERO1B, SMIM22, HSPA8, KDM4B, PCYT1A, SRPRA, TPD52L1, OPA1, PROM2, NKX2-2, GLE1, REV3L, PARM1, VPS37C, G6PC2, RAB5B, TMED10, FYTTD1, IRX5,
WNT4, TMEM184A, TMEM61, AHNAK, RAI2, STARD10, PAEP, MBOAT4, GC, SCUBE2, SFXN2, SPTLC2, ELL2, IGF1, NEURL1B, ENPP5, SCG3, GOLGA4, FMN1, ANXA6, ERLN, ARHGAP40, TMEM106C, PTPA, RAD23B,
CCDC6, DDR1, CDV3, ENPP2, PLCXD3, RP11-385J1.3, CRABP2, CKMT1B, SEC24C, TMEM176B, CDC42BPA, CLDN4, GASK1A, PCDHGB5, REEP3, PALLD, ATL3, IGSF3, WDR26, LAMB2, ISL1, SUMF2, SYCP2, ACOX1, MOB1B,
RIMKLB, COG6, CRYBA2, DHTKD1, EDN1, KCNMB2, CPNE3, RHPN1, ZNF33B, F11R, PADI3, CDC42BPG, SYT7, GOLGA2, PTPRN, RHOD, PTPN3, RLN1, LOXL4, MYOF, ARF3, HUWE1, C9orf152, ARFGEF2, ACLY
